GO term: 6-phosphofructo-2-kinase activity
Species: Candidozyma auris
Database: Gene Ontology annotations
Description: Catalysis of the reaction: beta-D-fructose 6-phosphate + ATP = beta-D-fructose 2,6-bisphosphate + ADP + 2 H+.
Identifier: GO:0003873
Parent terms: is a phosphofructokinase activity
Aspect: molecular function
Evidence codes: IEA electronic annotation

Genes annotated directly: enables, IEA (7):
- B9J08_000954
- B9J08_005300
- CJI97_000973
- B9J08_000114
- CJI97_000119
- CJI97_005384
- CJI97_001230
